Anarhichas lupus: curated Gene Ontology annotations
Source: UniProt-GOA
Evidence codes: EXP inferred from experiment

extracellular region (cellular component, GO:0005576)
- P86694 (Serum amyloid P-component): located in, EXP PMID:9639088
